Disease: congenital disorder of glycosylation Ip
Species: Xenopus laevis
Database: Alliance of Genome Resources disease annotations
Description: A congenital disorder of glycosylation I that is characterized by facial dysmorphism (microcephaly, high forehead, low posterior hairline, strabismus), hypotonia, failure to thrive, intractable seizures, developmental delay, persistent vomiting and gastric bleeding and has material basis in homozygous or compound heterozygous mutation in the ALG11 gene on chromosome 13q14.
Identifier: DOID:0080567
Synonyms: ALG11-congenital disorder of glycosylation; CDG1P; congenital disorder of glycosylation 1p; congenital disorder of glycosylation, type 1P; congenital disorder of glycosylation, type Ip
Parent terms: is a congenital disorder of glycosylation type I; is a autosomal recessive disease
Evidence codes: IEA electronic annotation

Associated genes (2):
- alg11.L (ALG11, alpha-1,2-mannosyltransferase L homeolog): implicated via orthology, IEA based on ALG11 (Hsa)
- alg11.S (ALG11, alpha-1,2-mannosyltransferase S homeolog): implicated via orthology, IEA based on ALG11 (Hsa)
